# ZNF184 (zinc finger protein 184)

Organism: Homo sapiens
Source: TransmiR v3, ChIP-seq

Level 1: binding at a predicted promoter (30):
- hsa-mir-10397
- hsa-mir-12136
- hsa-mir-1233-2
- hsa-mir-3193
- hsa-mir-337
- hsa-mir-3615
- hsa-mir-3675
- hsa-mir-4292
- hsa-mir-4425
- hsa-mir-4480
- hsa-mir-4530
- hsa-mir-4638
- hsa-mir-5087
- hsa-mir-5584
- hsa-mir-5684
- hsa-mir-5706
- hsa-mir-6073
- hsa-mir-6132
- hsa-mir-616
- hsa-mir-6529
- hsa-mir-661
- hsa-mir-665
- hsa-mir-6724-3
- hsa-mir-6778
- hsa-mir-6782
- hsa-mir-6815
- hsa-mir-6877
- hsa-mir-7112
- hsa-mir-7159
- hsa-mir-8089

Level 2: binding at a promoter supported by high-throughput data (16):
- hsa-let-7f-2
- hsa-mir-1255b-2
- hsa-mir-21
- hsa-mir-301a
- hsa-mir-30c-1
- hsa-mir-30e
- hsa-mir-4435-1
- hsa-mir-4435-2
- hsa-mir-4523
- hsa-mir-454
- hsa-mir-4642
- hsa-mir-4655
- hsa-mir-4738
- hsa-mir-554
- hsa-mir-6797
- hsa-mir-98
